Organism: Homo sapiens
Source: Enrichr library UK Biobank GWAS v1
Set type: genes mapped to variants associated with a trait
Resource: https://www.ukbiobank.ac.uk/tag/gwas/

Genes (9):
- CADM2 (cell adhesion molecule 2)
- CPT2 (carnitine palmitoyltransferase 2)
- FOXP2 (forkhead box P2)
- NEGR1 (neuronal growth regulator 1)
- RBFOX1 (RNA binding fox-1 homolog 1)
- TCF4 (transcription factor 4)
- TRPM6 (transient receptor potential cation channel subfamily M member 6)
- USP7 (ubiquitin specific peptidase 7)
- WIF1 (Wnt inhibitory factor 1)

Set: Length of time at current address 699 raw
